Organism: Mus musculus
Source: miEAA, GO Annotations indirect mature

microRNAs (250):
mmu-miR-467f, mmu-miR-3473c, mmu-miR-329-3p, mmu-miR-145a-5p, mmu-miR-34b-3p, mmu-miR-3572-3p, mmu-miR-5101, mmu-miR-380-3p, mmu-miR-431-5p, mmu-miR-466o-5p, mmu-miR-466c-3p, mmu-miR-295-3p, mmu-miR-129-1-3p, mmu-miR-875-5p, mmu-miR-365-3p, mmu-miR-143-3p, mmu-miR-6908-3p, mmu-miR-5113, mmu-miR-3470b, mmu-miR-295-5p, mmu-miR-125b-1-3p, mmu-miR-298-5p, mmu-let-7e-5p, mmu-miR-301b-3p, mmu-miR-466c-5p,
mmu-miR-218-5p, mmu-miR-466p-3p, mmu-miR-690, mmu-miR-466a-3p, mmu-miR-466n-5p, mmu-miR-139-5p, mmu-miR-434-3p, mmu-miR-3110-5p, mmu-miR-503-5p, mmu-miR-302d-3p, mmu-miR-466o-3p, mmu-miR-124-3p, mmu-miR-883a-5p, mmu-miR-1306-5p, mmu-miR-129-2-3p, mmu-miR-3064-5p, mmu-miR-24-3p, mmu-miR-425-5p, mmu-miR-290a-5p, mmu-miR-206-3p, mmu-miR-23a-3p, mmu-miR-3100-5p, mmu-miR-760-3p, mmu-miR-450b-3p, mmu-miR-665-3p,
mmu-miR-466a-5p, mmu-miR-1894-3p, mmu-miR-669e-5p, mmu-miR-2183, mmu-miR-200b-3p, mmu-miR-743a-3p, mmu-miR-499-5p, mmu-miR-3065-5p, mmu-miR-20a-5p, mmu-let-7b-5p, mmu-miR-466l-3p, mmu-miR-208b-3p, mmu-miR-5135, mmu-miR-3071-5p, mmu-miR-1187, mmu-miR-466k, mmu-miR-1198-5p, mmu-miR-9-5p, mmu-miR-669f-3p, mmu-miR-664-3p, mmu-miR-19b-3p, mmu-miR-344e-3p, mmu-miR-297a-5p, mmu-miR-190a-5p, mmu-miR-669c-5p,
mmu-miR-155-5p, mmu-miR-540-5p, mmu-miR-339-5p, mmu-miR-203-5p, mmu-miR-680, mmu-miR-743b-3p, mmu-miR-105, mmu-miR-291b-3p, mmu-miR-686, mmu-miR-181a-5p, mmu-miR-694, mmu-miR-148a-3p, mmu-miR-1971, mmu-miR-700-3p, mmu-miR-494-3p, mmu-miR-8114, mmu-miR-3097-5p, mmu-miR-291a-3p, mmu-miR-1967, mmu-miR-495-3p, mmu-miR-297b-5p, mmu-miR-146b-5p, mmu-miR-7008-3p, mmu-miR-669c-3p, mmu-miR-297c-5p,
mmu-miR-294-3p, mmu-miR-466l-5p, mmu-miR-466b-3p, mmu-miR-681, mmu-miR-292a-5p, mmu-miR-541-5p, mmu-miR-1953, mmu-miR-466f-3p, mmu-miR-582-5p, mmu-miR-1903, mmu-miR-132-3p, mmu-miR-344f-3p, mmu-miR-1894-5p, mmu-miR-883b-5p, mmu-miR-466n-3p, mmu-miR-15a-5p, mmu-miR-141-3p, mmu-miR-509-5p, mmu-miR-466p-5p, mmu-miR-467g, mmu-miR-29a-3p, mmu-miR-223-3p, mmu-miR-345-3p, mmu-miR-27a-3p, mmu-miR-539-5p,
mmu-miR-466i-3p, mmu-miR-1955-3p, mmu-miR-804, mmu-miR-3057-3p, mmu-miR-208a-3p, mmu-miR-3064-3p, mmu-miR-297b-3p, mmu-miR-467a-5p, mmu-miR-466d-3p, mmu-miR-654-3p, mmu-miR-698-3p, mmu-miR-421-3p, mmu-miR-1195, mmu-miR-1896, mmu-miR-200c-3p, mmu-miR-410-3p, mmu-miR-210-3p, mmu-miR-3087-3p, mmu-miR-302a-3p, mmu-miR-340-5p, mmu-miR-211-5p, mmu-miR-3105-3p, mmu-miR-3086-3p, mmu-miR-693-5p, mmu-miR-204-5p,
mmu-miR-706, mmu-miR-5125, mmu-miR-5122, mmu-miR-1199-5p, mmu-miR-466f, mmu-miR-3090-3p, mmu-miR-3474, mmu-miR-30e-5p, mmu-miR-669b-5p, mmu-miR-106a-5p, mmu-miR-1a-3p, mmu-miR-142a-3p, mmu-miR-344d-3p, mmu-miR-200a-3p, mmu-miR-532-3p, mmu-miR-3472, mmu-miR-93-5p, mmu-miR-1952, mmu-miR-674-5p, mmu-miR-343, mmu-miR-1298-5p, mmu-miR-128-3p, mmu-miR-146a-5p, mmu-miR-222-3p, mmu-miR-466e-5p,
mmu-miR-23b-3p, mmu-miR-3093-5p, mmu-miR-3961, mmu-miR-1249-3p, mmu-miR-466b-5p, mmu-miR-6902-3p, mmu-miR-362-5p, mmu-miR-574-5p, mmu-miR-3473d, mmu-miR-466d-5p, mmu-miR-466e-3p, mmu-miR-133a-3p, mmu-miR-380-5p, mmu-miR-29b-3p, mmu-miR-294-5p, mmu-miR-10a-5p, mmu-miR-302b-3p, mmu-miR-5127, mmu-miR-758-3p, mmu-miR-324-3p, mmu-miR-124-5p, mmu-miR-327, mmu-miR-3082-5p, mmu-miR-3470a, mmu-miR-5110,
mmu-miR-3058-5p, mmu-miR-134-5p, mmu-miR-362-3p, mmu-miR-692, mmu-miR-1930-5p, mmu-miR-1192, mmu-miR-7026-3p, mmu-miR-3089-5p, mmu-miR-709, mmu-miR-669n, mmu-miR-3085-3p, mmu-miR-3059-5p, mmu-miR-669m-3p, mmu-miR-466q, mmu-miR-876-5p, mmu-miR-5107-5p, mmu-miR-106b-5p, mmu-miR-136-5p, mmu-miR-17-5p, mmu-miR-466m-3p, mmu-miR-7a-5p, mmu-miR-882, mmu-miR-129-5p, mmu-miR-592-5p, mmu-miR-140-5p,
mmu-miR-3067-5p, mmu-miR-7b-5p, mmu-miR-10b-5p, mmu-miR-1981-5p, mmu-miR-20b-5p, mmu-miR-3095-3p, mmu-miR-511-3p, mmu-miR-3473a, mmu-miR-1b-5p, mmu-miR-203-3p, mmu-miR-384-3p, mmu-miR-26a-5p, mmu-miR-1943-5p, mmu-miR-466i-5p, mmu-miR-149-5p, mmu-miR-31-5p, mmu-miR-221-3p, mmu-miR-1969, mmu-miR-1942, mmu-miR-328-3p, mmu-miR-150-5p, mmu-miR-34b-5p, mmu-miR-27b-3p, mmu-miR-185-5p, mmu-miR-668-3p

microRNA set: neuron migration (GO:0001764)
